# WRKY14 (AT1G30650) (part 1 of 2)

Organism: Arabidopsis thaliana
Source: AGRIS AtRegNet

DAP-seq targets, PMID 27203113 (3934):
IQD25, AT5G45960, IPK1, PSK3, EXT3, MIR829, AT5G65560, AT4G12490, AT1G61660, AT1G03010, AMP1, AT1G64625, BEE3, AT2G28940, PAP14, AT1G29320, AT4G20730, CYP86A4, AT5G61560, AT5G41890, RABA2c, CNI1, AT5G44220, AT2G36180, SERK5,
TAP46, AT5G01710, AT1G29179, AT1G09935, CCR2, JAL31, BETAG4, PIRL6, AT2G28060, ALF5, AT2G37980, CXIP2, AT4G30060, AT4G19360, AT1G12590, AT5G23160, AT4G15775, CWINV5, CRK11, HSK, AT3G60480, AT3G17340, OTP80, AT1G34570, ASB1,
AT4G27640, BSK3, AT1G80400, AT5G49040, AT5G57480, OASA2, PRE1, AT3G52470, AT5G07650, LUT2, AT1G63740, AT4G14600, NEK6, SDR3, KT1, AT3G57460, VEL1, ZIP9, AT1G11170, SCRL21, AT3G48080, AT5G55180, PER64, AT3G21620, SHS1,
AT1G29730, CYCD6;1, GLR2.2, AT1G10900, CYP721A1, CRU2, AT4G32120, AT3G05320, AT4G39780, LBD19, AT1G20380, AT5G49770, CLE27, AT5G38710, MYB92, AT1G03280, AT5G25422, AT4G32560, AT4G03920, AT3G25099, UBC33, AT5G13950, GLP5, AT5G37442, NAC086,
FT, AT3G10415, MAPKKK14, AT4G27840, AT1G77790, UBP20, CAT1, TRM9, TBL7, AT1G52120, XBAT31, sks7, RALFL30, AT3G33058, AT5G67430, AT3G12900, AT5G15000, GulLO2, AT5G28927, FKF1, CRK3, AT1G35300, TGG2, AT5G24070, AT2G33780,
SPDS3, AT4G15053, AT4G07950, AT3G53490, AT3G48640, ATGSTF13, AT1G07170, ATCHX13, AT2G24300, HDA9, SFR6, AT1G76520, AT1G03030, IAA10, AT3G52060, MSH1, SCPL19, AT3G26910, AT5G17270, AT3G47110, AT4G11610, AT4G26710, AT3G21770, GATA6, PYD1,
AT2G05910, AT1G21930, AT5G05190, AT2G35910, AT3G30740, HRD, AT1G07200, EXO70B2, AT2G40745, OZF2, RLP36, AT3G24780, AT4G31350, SYP125, AT5G45510, AT1G25886, UGT72B3, AT5G55510, AT1G22330, AT3G04721, AT1G66245, AT1G50180, AT1G74790, AT2G42020, BSK2,
AT5G12420, AT3G61310, AT2G37800, AT4G18940, AT5G45350, AT1G01980, NAR1, FCLY, AT4G01110, 4CL5, ANAC087, GATL3, AT1G28990, AT4G36660, AGD13, AT3G26720, ALDH2C4, AT3G11640, AT5G44090, AT1G58037, AT5G03435, ATL2, CRK13, AT2G41342, MUR4,
AT5G54780, NDT1, AT1G73875, CYCD3;2, scpl18, PKP-BETA1, WRKY35, CRK31, PIT1, AT3G53190, CYP81D5, AT1G42420, AT5G03377, AT3G03510, AT5G37980, MYB96, AT5G12040, AT1G35350, HST, AT1G63205, AT1G24440, ATPMEPCRC, AT4G16563, HCF152, EXO70E1,
AT4G05040, AT5G39000, AT4G20770, AT2G02060, AT3G43450, PAO3, CYCT1;4, EDS5, LBD9, AT4G05018, AT1G53635, AT1G72700, SIEL, AT1G13000, AT3G50710, AT3G16900, AT3G33030, GTR1, AT3G19660, AT3G49400, RKP, AT1G63230, AT3G09385, AT2G02795, NRPE5,
AT4G37700, AT2G22820, CIB5, AT3G15420, ATNTH1, ACYB-2, AT2G20835, AT3G63070, AT5G41170, AT3G30733, AT4G00200, AT5G35526, PGP1, AT5G26250, AT1G08165, AT2G37435, AT1G69450, AT5G01734, AT2G38550, AT1G17090, AT5G52140, PLC1, ROPGEF2, EIL3, AT3G50695,
AT5G60530, AT5G14700, ILR2, AT5G25415, AT1G03370, AT2G22510, UXS6, AT2G05803, AT5G66240, PP2C5, DET2, HAT2, AT5G51300, AT1G33880, CSLA03, MEE39, MAMI, UGT84A2, RR3, AT1G19240, GUS1, AT5G67411, AT1G61500, AT4G23720, SDG29,
AT1G23560, FER, AT3G63240, GRIK2, AT1G59710, AT5G15870, GA20OX3, EXPA9, AT4G22530, MYC4, HMGB2, AT5G25820, RBP47C', AT1G13485, KU80, AT5G03700, CYCD4;1, AT3G60200, GA2OX7, AT4G03490, SDH1-2, AT2G23820, AT4G06750, AT3G13590, PKp3,
AT2G31800, ANL2, GRX4, DD18, AT5G33330, AT1G78330, AT1G51920, GRX480, RLP5, OBE1, AT5G05300, AT4G26830, AT3G56880, IDL1, AT3G58420, AT4G16162, DAR3, DEG12, PMEPCRF, SAC9, AGP4, CLV1, AT1G52930, AT5G06480, AT3G62422,
SGT, PLL3, RPL23AB, LOG4, AT5G46070, CENP-C, NAS2, NOXY2, ILL5, CSLA02, AT3G44060, FQR1, AT4G00005, AT1G64910, AT3G12100, KING1, PUB14, AT1G72880, AT5G37474, DFL2, AT3G21320, GTB1, AT4G20930, AT4G06534, ATMND1,
CERK1, TRM21, AT5G20860, MYB3, AT1G60110, emb2746, AT4G09130, SEP1, AT2G46940, AT3G30650, CES101, AT4G22285, HMG2, AT5G10560, AT5G67200, AT1G78420, AT2G24600, AT3G43610, AT4G34180, AT3G21300, AT4G17590, ATM, NGA1, BSL1, RABA2D,
AT4G28160, RIC10, BAT1, AT2G12640, AT5G54370, AT5G65166, HDH, AT5G46260, AT4G20920, AT4G18900, AT4G03440, AT4G28900, AT2G28540, TBL15, SS3, AT2G04740, IAA2, BRM, AT3G50280, AT2G37220, CYP707A3, MEK1, AT5G40590, AT5G48440, SAUR36,
AT3G22430, AT5G52810, AT5G65370, AT2G39490, LACS1, AT2G21905, AT3G15357, RCD1, AT5G59662, ABR1, NSL1, GGPS4, PPI2, NAC048, P4H2, UGP1, RLP33, 3BETAHSD/D1, AT1G12190, AT1G71691, CYP81D3, HB30, AT5G57400, AIR3, UGT71D1,
AT3G10300, AT1G17640, AT1G09620, FBD1, AT3G53600, RIN13, AT1G65050, AT5G45760, ABCG28, AT3G32050, ABCI12, AT5G18310, AT5G30380, AT5G54700, IQD22, AT4G25020, AT2G33255, AT1G22570, AT1G15620, AT2G20280, MC2, AT1G20310, AT1G75710, PUP8, AT5G27495,
CK1, AT2G25420, CCD1, AT4G22190, AT1G74300, VAMP727, AT5G59070, AT2G07806, ABA4, AT4G36230, AT4G31410, AT5G45220, EMB2785, AT1G12990, AT3G24190, CYP705A27, NAXT1, PDE149, CYP705A25, FRU, SR1, AT2G02440, RAN1, AT3G49630, NUDX13,
ATRER1C1, AT4G01670, SOFL1, ALAAT2, AT1G30320, AT1G79870, MYB10, AT1G52060, SUR1, AT3G07195, AT1G65690, AT3G32047, XND1, AT1G29740, AT4G11190, AT2G35120, TMN7, AT1G64035, ZF14, LOX1, AT5G53050, IDH1, AT5G37450, MAPKKK16, PAP5,
WRKY19, AT3G25130, CSLA14, AT4G37190, AT5G54050, OFP18, KCS16, AGP11, AT4G14290, AT1G28390, AT2G46915, MLO3, AT3G56160, GSTF7, AT5G27750, MTM2, AT1G24320, AT2G40020, AT3G19025, LYK4, AT1G78850, AT2G39580, PSF1, AT3G26440, RTL2,
WAKL4, AT2G22620, AT5G18320, AT1G73740, WRKY7, MYB31, AT1G69050, MAPKKK5, GID1B, ELIP2, AT1G69980, AT3G17100, AT1G28930, AT5G15270, BAM7, AT1G76660, AT3G48237, AT1G53120, AT4G38650, AT1G30280, AT5G54870, AT4G15975, AT4G38200, IPS1, AT2G23148,
AT5G59410, AT1G36970, AT5G49170, MTM1, BAC2, AT4G10520, AT5G62420, AT3G55070, AT5G46195, YUC8, CER7, AT5G58410, AT1G16170, AT5G42250, AT3G61560, AT1G54820, AT5G13590, AT1G24140, AT3G09960, AT2G14590, RABA1e, AT3G16175, AT3G19370, AT4G39420, PEP7,
THM1, GH9B6, CYP705A6, PPa6, AT1G51900, EMS1, AT5G40510, CYP83A1, AT1G26470, AT5G42330, AT4G28380, TTL3, F8H, AT3G46186, AT1G74910, AT3G55690, XTH2, MYBL2, EMB2804, MLO12, AT5G02710, AT2G24130, AT1G53430, AT1G10490, AT4G24310,
ACS, AT2G32470, ATCS, TRX2, AT3G03845, AT3G28350, DJ1F, AT1G04171, AT1G10745, AT1G77200, WRKY9, AT4G22640, AT1G66310, BZO2H3, AT1G69890, AT3G46600, ST4C, AT1G55550, AT2G20110, AT2G21840, AT1G06790, AT5G19300, RPL23AA, AT5G25050, CRLK1,
WRKY17, AT1G04425, AT1G12244, WRKY47, AT2G13975, AT3G25720, AT5G41420, AT1G28790, CRK5, AT1G70160, AT1G07280, AT5G40690, AT1G76530, AT1G63470, AT5G54400, SOX, ATG8H, AT3G57100, AT2G41550, AT3G46850, AT1G33440, ECA2, GSO1, RGF8, AT3G09440,
AT3G33530, CalS7, RLP23, AT2G39430, AT5G50860, MYB94, AT1G51645, NDL2, AT1G66780, AT4G26210, AGL97, AT2G30600, CSN5A, AT3G57700, AT3G05390, AT1G53610, CCR3, AT3G48440, CYP710A3, AT1G61420, AT1G74750, RPN1A, AT1G02550, LOX4, EMB1290,
AT2G26270, AT5G52850, AT1G15772, GSTU18, ABCG37, COL5, AT1G22440, RTV1, AT3G26950, AT1G63480, AT4G28340, VRN5, VPS26A, AT5G56452, HSF3, GTR2, CYP96A4, AT2G24170, TOPP1, AT4G23970, CNGC3, SPL1, AT1G08710, AT2G13851, TOPP9,
AT1G27921, MYB98, AT1G69030, AT1G49100, 3BETAHSD/D2, AT1G11060, AT5G65380, AT4G10140, AT1G51890, HYP1, AT2G31345, AT2G01130, KCR2, AT3G01513, AT1G72131, AT4G32390, RWA1, AT1G48220, AT5G24620, AT5G22400, AT5G39430, FLS4, AT4G12065, AT1G68940, AT5G48540,
AT5G22700, AT4G36550, AT5G46900, AT2G47370, AT1G23350, AT5G60750, AT5G45280, AT5G18610, AT1G15190, RAP2.7, AT5G11850, AT3G63380, GAD4, AT1G15090, AT5G28580, RHS19, AT2G34350, AT3G45730, AT2G06922, UGP2, AT1G32460, AT2G32291, OVA6, AT1G80030, CYCD2;1,
UBP11, CINV2, AT5G36297, AT1G75970, AT2G30850, AT3G20760, AT3G01930, ZAT6, AT4G01610, LYK5, AT4G11200, AT2G21480, AT1G72890, AT5G28253, AAT, AT5G55560, AT3G43420, AT2G47550, SWEET11, CIP1, AT4G28830, AT1G76360, AT2G03100, AT1G02990, AT1G35830,
AT3G49930, LECRKA4.1, AT4G39270, ftsh3, SRPK4, TET13, CAD1, AT3G43715, AT3G48020, BLOS1, RTL1, ATAUX2-11, HA7, AT3G60370, AT1G61830, CYCD3;3, AT5G38610, VSP1, AT2G37320, AT2G22805, PEPR1, ORC2, emb1513, AT1G76350, AT2G10950,
AT5G67540, PRP40A, CRK14, AT4G19520, emb2739, AT1G04501, AT5G01350, AT3G17920, AT2G28870, SYN2, AT2G04500, EMB975, HK2, DSEL, AT5G47920, AT5G18210, AT3G43980, AT2G30190, AT1G80450, ERO2, CPZ, AT5G57210, AT4G13040, AT3G33055, CYP81D7,
GATA9, DCP5, ACO2, I-2, SHR, AT1G62270, MYB107, AT4G09120, AT4G17690, AT4G02540, RD21A, AT2G38970, AT3G57480, AT3G29771, BETA-VPE, TOC64-III, AT5G54062, KAT1, WIH2, AT1G35333, AT4G22800, AT3G53590, ATG3, AT4G00090, AT3G62200,
AT1G10330, AT3G48630, PSD1, PRR5, NAC046, VTC5, AT4G27852, AT3G45080, PTR3, AT1G78860, ATL5, AT5G60548, AT5G48657, AT5G27771, AT4G33910, AT2G29810, AT5G29613, CNGC17, AT1G62870, AT1G09250, TT2, AT5G35736, AT4G22990, MPK3, ERF7,
AT2G29065, GS2, AT3G21940, AT4G02250, AT2G25450, AZI1, AT3G55410, DCAF1, XYP2, AT1G51805, AT5G62260, AT1G70420, AT4G16630, AT5G61880, AT1G77270, AT1G36140, AT4G24050, CST, LigB, AT3G33555, AT1G49032, AT2G05133, SBE2.2, AT1G04150, FEY,
ALP, PTF1, MENG, ORP3C, BEH2, AT3G05220, ACT8, AT5G27037, AT2G44380, DSS1(I), AT3G25610, AT2G11135, AT1G69790, KIPK, PLC8, AT2G22660, AT5G54860, EFE, ACA1, AT2G39950, MKK2, FC2, AT5G10800, AT4G22580, MUB2,
AT2G42320, ALPHA DOX2, AT4G10220, HLECRK, AT5G46325, Kin3, RPS5, AT3G45660, AT4G24290, PER4, AT3G23040, PCK2, AT2G27310, AT2G42760, AT2G41380, RLP9, AT2G15815, AT1G09880, ACA11, AT1G15400, AT1G12760, AT1G52700, ARL2, GIL1, XF1,
MVD1, AT3G09490, RMA2, AT2G40230, AT2G35360, sks4, CNX5, AT3G50200, UGT74F2, AUX1, IQD6, AT4G18660, PAP1, PLL5, SULTR4;1, AT1G78400, FY, AT4G34380, AT1G59960, AT1G77290, CYP81D1, AT4G32350, AT3G16300, HAC4, RL2,
AT3G07230, TPPJ, MT1A, AT1G45832, AT2G30780, AT5G10530, AT1G53350, NS1, AGP5, CDS2, EXO70E2, SPHK2, AT1G10417, HDG2, IQD26, AT2G05970, NUDT5, CER9, EXT4, AT1G33200, AT5G12850, CRK27, VSR6, AT1G21070, ABCG5,
AT4G26380, AT3G56060, AT1G61260, AT3G18773, AT3G61610, AT1G15290, NSI, CBL1, PSB29, CYP78A8, UTR3, WRKY36, AT4G31310, AT1G03590, PRL, TRN2, STH, TRM8, NiaP, AT1G54610, AZG2, P5CS2, ENODL3, AT5G66790, VAD1,
LHT1, AT3G14830, SAC52, MTPA2, AT5G52030, PHYC, AT2G33509, CPK32, PYR4, AT1G16670, AT5G63340, AT2G27660, AT5G60700, RLP2, AT5G05830, AT4G29090, AT4G36370, APC7, AT5G38210, IOS1, AT5G48770, AT1G70990, BBX29, AT3G13650, PA200,
PRP39, AT4G27270, AT4G11170, MIR168b, AT3G50610, AT3G19850, AT5G18650, AT1G75590, CAX4, SHV3, AT2G22122, AT3G22510, NAS1, AT5G35860, AT3G49050, AT3G48980, AT3G05755, AT1G11920, EDA36, AT1G18900, AT1G60783, NIP4;2, PSY1R, PDE337, AT1G75810,
WIH3, WRKY27, OVA9, AT5G08240, NLA, AT2G24620, FLC, AT5G01210, AT4G21865, AT5G14210, AT1G54955, CDT1B, AT4G32870, Cand3, AT3G59940, ELF5A-3, AFB5, RHD1, AT3G18930, AT1G07310, AT3G55050, AT3G29033, AT3G10720, SQE3, AT1G30910,
TBL32, AT5G10760, AT2G11522, CW9, AT5G64685, AT1G65481, AT1G47400, AT1G34360, FLDH, ACS8, AT1G62490, CYP702A7P, RGXT3, AT5G51380, MYB68, AT3G13228, AT4G12410, AT3G48650, ZIP5, AT5G35607, AT1G72010, AT5G05140, AT4G21650, AT1G80570, AT1G71950,
AT5G21080, XTH29, RPM1, DIN2, AT1G34320, AT5G16900, AT3G29034, WRKY50, AT5G07310, GLR2.5, AT5MAT, PBCP, GH9B17, ADF5, PP2C52, AT1G70380, ALD1, AT1G55930, AT5G06330, AT2G42060, AT5G54240, WRKY15, APA1, AT3G29725, AT2G33390,
UGT88A1, AT2G47150, AT5G48680, A/N-InvC, EXO70F1, PUP14, NdhS, ACR11, AGL91, AT5G46780, AT1G76120, AT5G63080, AT3G50170, AT3G15310, AT5G23510, AT1G51230, AT3G47800, AT1G66450, AT1G52810, AT2G34150, TH1, AT3G29170, AT3G32435, AT1G11300, AT5G02550,
AT3G50300, LARP6a, AT5G13890, AT1G29290, GSA1, AT5G53990, AT1G69900, AT2G25409, DRB5, AT2G41835, RGXT2, CLC2, TIP1;3, PLL4, CESA10, CUC3, AT3G52870, ACS9, ZAR1, AT4G21902, AT3G22060, AT1G52950, AT3G53235, LUH, AT1G67410,
AT5G10410, PDK, AT3G52800, ZAT11, AT1G78995, AT5G05598, ATGP4, AT4G01516, AT2G16535, RHA3B, AT3G24610, AT3G12150, VAMP725, MS2, AT4G03285, AT1G22767, AT4G03640, AT4G08351, NAK, WRKY58, AT5G49680, AT2G20562, AT5G24690, LOX2, AT2G40050,
AT4G01210, HAT22, AT3G10250, AT1G63730, KAN3, BZIP28, AT3G62990, ENP, AT4G20430, ERD7, AT5G06990, AT3G58720, Rap2.6L, AT1G50130, AQI, AT1G77655, ACD6, AT5G67020, AT1G59910, LOB, AT4G15563, AT1G80520, VHP2;2, PRX52, AT4G23730,
AT1G02575, ABA1, PRE5, AT3G46110, XYL1, MYB2, AT5G41330, AT5G62150, EMB2766, AT1G53633, BPEp, TH9, AT3G28430, AT4G33770, RLP35, scpl50, AT3G43955, AT2G21550, SELT, AT3G02790, AT3G07450, AT2G39420, SK18, CID5, AT1G44120,
NHL3, NPG1, MPK2, AT3G20975, AT5G46080, FUS6, AT5G07580, HWI1, ABCG34, AT3G04500, AT1G01471, AT3G57210, AT5G53592, LBD41, CARB, AT2G18560, AT4G27560, AT1G17010, AT5G67350, PRA1.G2, REV3, AT1G61850, AT5G49665, MTHFR2, WR3,
OEP16-1, AT3G12950, AT2G43210, AT5G37478, SPT42, PIN6, AT3G07260, AT5G63180, AT5G38975, AT2G29995, AT1G78780, DRG1, AT1G35537, AT3G16565, IPT7, AT1G68875, AT4G37240, AT1G27040, AT1G17495, AT1G07473, HB18, AT1G63580, GMD1, NST-K1, AT1G26410,
AT4G03460, AT5G43420, AT1G72060, AT3G19055, AT1G53163, RBP31, AT4G21950, TPP, AT3G44205, NAC105, AT4G16650, AT4G22470, FACE2, AT4G18840, AT2G46550, AT2G41810, CPK31, PROT2, AT4G24160, GulLO3, AT5G27925, AT5G14860, AT4G18815, TUB9, VCL1,
CHR17, AT5G48420, E2F3, SNRK2.3, AT5G08460, VHA-A, AT2G21020, AT5G06570, AT3G50040, AT1G23510, AT1G26690, AT1G77280, AT1G55770, AT4G11790, AT5G08650, GCS1, AT5G34854, AT4G38480, AT2G37440, AT1G23830, CHX16, AT1G48980, AT4G26480, WRKY40, AT3G17140,
AT1G53366, MYB80, AT1G55450, TPD1, TCP20, AT5G63168, AT1G67270, AT1G23000, CPD, AT1G29250, AT1G51620, AT3G09060, ACA10, MIR447b, AT4G35070, AT1G59740, AT5G37250, AT4G30350, OEP80, CBP60G, CLA1, RAD54, AT5G45000, EDA39, AT2G44390,
AT2G39040, SSL3, TEJ, RHS17, CAM2, AT1G36445, SGR4, AT2G01560, AT1G26930, AT3G52030, AT1G53380, AT5G25100, PDV2, AT1G03660, AT5G44375, AT2G03470, UMAMIT13, AT3G04854, PFD3, AT2G24693, AT1G66235, BIGYIN, VAB2, AT3G51670, AT1G21286,
NIP3;1, AT3G27997, IRT1, UCC2, CYP705A18, GRP19, PBL1, AT1G07160, URH1, AT3G52105, AT2G30650, TBL6, AT1G45760, GATA16, AT2G47630, AT5G47980, AT3G30705, AT1G03820, RHM1, AT3G59570, AT3G19800, AT5G43770, ABCB1, AT4G07630, AT1G28970,
AT2G25300, SNX2b, AT3G48960, AT4G29750, AT2G29010, AT3G29152, NIP5;1, AT4G16195, AT1G69660, AT1G64385, RLP11, AT3G49370, AT4G25090, DGAT3, AT5G25930, AT5G28288, MEMB11, AT3G54530, AT2G20030, OCT6, EXO70C2, AT1G76070, MYB23, AT5G46295, HERK1,
AT5G11140, AT5G46890, AT1G01100, AT4G24265, CYP96A1, AT3G58530, AT2G38260, ABCB17, AT1G43680, A/N-InvB, AT5G04730, AT5G49430, RABA1b, HY5, GA2OX5, AT1G17830, LAC17, AT5G67410, AT3G13403, PDE334, SDR5, ATI1, PA2, AT3G50120, AT5G57535,
AT1G31050, THO7, AT2G01023, AT5G10890, QRT2, AT3G20610, AT3G23600, SEF, AT5G01712, TMKL1, PP2-A7, GSR 1, AT3G07510, AT3G46350, ZIP10, MLO14, AT2G38870, EXPA4, AT1G45229, AT3G12910, ABCB24, AAP6, AT2G36690, AT5G03370, LCR24,
ROPGEF11, AT1G67060, AT3G20340, AT5G25800, ATHAL3B, AT5G28515, ZWI, PROPEP3, AT5G28491, AT5G10190, CRK23, PAP9, AT4G16040, AT2G31820, AT3G62120, WAKL5, AT1G58050, AT3G53950, AHP5, AT2G40400, ckl4, AT3G07273, ATMAP65-6, AT1G66480, PP2-B14,
AT1G30190, AT1G30020, PHS1, AT4G30380, PSKR2, AT5G63040, AT5G49560, RANGAP2, AT2G26240, MGH3, AT5G12000, PUB23, AT3G54366, AT1G52130, AT1G33420, AT3G46280, Pol{lambda}, AT1G33600, CYCA1;1, NF-YA10, AT5G50890, LUL4, AT3G31005, AT4G11300, AT2G35250,
DRB4, AT1G23330, AT5G60280, CCoAOMT1, MYB11, CPC, ROT3, SYP112, AT3G06142, ABCG16, AT3G21338, AT3G27400, AT4G01740, AT5G55350, AT4G24550, AT4G22020, AT2G41640, GL3, WRKY23, AT1G49870, IQD19, AT3G29773, AT1G23205, AT3G44718, AT1G67510,
FDM4, AT3G54100, ARF3, AT3G60210, AT1G62301, KCS3, XPO1A, KEA1, ARGAH1, ELF4, AT1G17600, AT4G24530, AT5G18920, YUC3, AGL79, AT1G05950, AT1G78170, AT1G11370, AT1G62410, AT3G28918, AT4G16500, AT2G03821, AT1G33610, CPK5, AT3G42792,
AT3G13898, GASA5, BXL3, AT1G44020, AT2G26450, AT1G34044, TKI1, BGAL5, ZCF37, CNGC8, SYP121, CCX4, AT1G07650, HDG1, AT1G76780, AT4G19220, AT4G31460, ARIA, MIR157a, ATML1, AT3G55840, MPK6, MYB78, AT4G14280, AT3G50850,
AT2G21850, IAR4, AT1G77122, AT4G01780, CARA, FRUCT5, AGP6, CAF1b, AT2G11190, pPLAIIIbeta, AT4G16750, AT2G18480, AT1G26850, AT1G62110, PDF2, AT4G00893, FRO2, AT3G04140, AT2G17340, AT5G16110, AT1G61470, CLE14, AT3G25400, AT2G32520, AT1G14340,
BT5, AT2G38920, SD2-5, AT1G04900, ALPHA-VPE, AT4G34880, NRPB10, GSTU10, LGT9, AT4G26255, AT1G62370, AT1G77750, AT5G43710, AT5G19700, FTIP1, AT4G23740, COBL1, RHS16, AT5G64552, AT4G16530, AT2G18162, HSL1, LAS, AT2G22220, AT4G39840,
AT3G33118, BI1, TUA6, AT1G65490, AT3G15760, LBD16, SLY2, AT1G30550, AT4G18000, AT3G61770, AT1G47480, AT1G13680, UBC20, NHO1, ABCB12, CAT3, RAV2, BAP2, RALFL34, BRU6, RUP2, AT4G08750, AT3G45030, AT3G13610, AT1G72120,
LBD25, SOBIR1, AT4G34950, AGC2-1, FH8, AT2G45750, AT1G13550, PERK2, AT5G37270, XLG2, YDA, AT5G44380, AT3G48208, AT4G40011, NIMIN1, AT1G10340, AT3G47670, Tic32-IVa, AT3G47380, AT5G51410, AT5G07140, AT4G29260, AT3G49140, PAP10, AT1G62310,
TCX2, AT5G64090, GolS1, AT5G11830, AT1G78530, AT2G39980, EXO70B1, IPT8, AT5G65490, SAUL1, EMB2816, AT2G29790, SAUR21, AT5G44585, AT5G01200, VAP27-1, MAPKKK15, AT5G51620, AT4G28088, UGT74D1, AT5G44875, AT5G14020, AT1G55440, SNAP33, AT2G34990,
AT3G13930, AT2G28490, AT3G25233, TIFY8, AT3G03000, AT3G44610, AT2G20298, NUDX19, AT1G24148, AT5G08180, AT3G62280, AT5G56960, KAC1, RPL24A, AT1G30690, AT4G28915, AT3G09720, LHT7, AT3G28550, PLC9, AT1G31220, KCS21, D27, AT1G64405, AT1G73160,
AT4G20000, AT1G71090, PGSIP2, MPK17, AIR9, NADK1, FPS1, AOC3, AT5G51800, PMT1, MYB46, AT1G77520, JAR1, AT3G07540, AT1G65486, ERS1, AT5G63990, AT5G38905, FRS4, AT1G69350, AT3G04960, AT5G46910, AT2G28990, BGAL1, CRK34,
AT3G03680, CLE1, AT2G37700, NF-YA2, AT5G23760, AT1G51270, NAD-ME2, AT2G09992, AT1G09750, AT1G72190, AT3G15700, AT3G11310, AT5G66590, AT3G21290, Cand8, AT5G36260, AT1G32780, IAA28, AT5G53588, MED6, AT2G36630, AT5G13980, AT5G32702, NAC025, AT5G67630,
AT2G41760, AT1G56020, BIA1, AT1G65483, AT3G03280, AT2G04260, AT5G16880, ESK1, EHD2, AT4G02340, HB-3, DML2, AT1G20640, bZIP2, AT3G45390, ILL3, AT5G49920, CKB3, PEPKR1, ABCG42, HB17, CYP71B26, AT2G36040, GF14 PHI, AT5G23460,
AT1G74440, AT5G18840, LPPepsilon2, TLP7, AT4G19530, AT2G15780, CYP705A24, WRKY4, SYP111, AT3G33187, ZIP7, WOX4, AT3G62630, GPAT1, AKN2, AT5G40090, AT4G33820, NTMC2T4, AT3G17490, AT1G65500, MIR172c, AT3G24530, AT3G54740, AT5G25920, AT5G32450,
AT5G47050, AT2G45670, AT1G65845, AT2G33350, AT5G59500, AT1G31355, AT1G20480, AT3G11180, AT3G10116, AT4G13550, SIP2;1, AT1G72870, UVR8, AT3G49480, AT3G58520, AT4G18460, AT3G54270, SPS1F, AT3G03855, AT2G24160, AT5G53135, RLP38, AT3G57790, AT5G64100, AT5G40720,
AT5G67510, AT4G37022, AT3G42550, AT1G30720, AT5G04970, CR4, AT3G60710, AT1G27180, AGL6, AT2G28270, AT4G01890, AT3G13880, WAVH2, WRKY30, AT1G59550, AT3G63270, AT1G68110, PUB24, AT3G26747, AT3G57640, AT1G07580, AT1G06330, FLR1, AT1G23230, CYT1
